Set: IL3R -> STAT Signaling
Species: Homo sapiens
Database: Enrichr library Elsevier Pathway Collection
Set type: genes taking part in a curated pathway
Resource: http://www.transgene.ru/disease-pathways/

Genes (9):
JAK2, STAT5B, STAT1, IL3RA, STAT5A, IL3, JAK1, CSF2RB, STAT3
